# subarachnoid space

Organism: Homo sapiens
Source: Harmonizome dataset TISSUES Text-mining Tissue Protein Expression Evidence Scores
Set type: tissue
Association: protein-tissue associations from automated text-mining of biomedical literature
Measurement: association by text-mining

The space between the arachnoidea mater and the pia mater, containing cerebrospinal fluid and bridged by delicate trabeculae. (BRENDA Tissue and Enzyme Source Ontology, BTO_0000230)

Genes (819):
ALB MBP HCRT APOE TTR S100B ENO2 POMC PTGDS MAPT IL6 TF CD4 AQP4 CST3 CD79A CRH TNF NPS B2M IL1B CRP AVP TAC1 RICTOR
NPY SST ACHE BCHE AGAP3 CXCL13 PRNP ADA MMP9 TRIM37 CXCL10 APP BACE1 CCL2 HP HPR GAD2 LEP AFP TXNDC9 DBH MGAM PSEN1 FTH1 FTL
MOG IRF6 PDYN NEFH INS CP TRH AQP1 COL6A1 BDNF KLK6 SPTAN1 NGF ACE CLU IGF1 PNOC GFAP GCH1 SOD2 TH CXCL8 CALCA L2HGDH IFNB1
IL2RA HSF4 CCK CARTPT YWHAQ EDN1 TGFB1 CRLF1 PNMA2 DBI SORL1 PRL VGF CSF3 DPYSL5 IL2 C9orf72 PLAT ICAM1 NPPA LGI1 IL10 PSEN2 CD19 AGT
GNRH1 SATB2 MAG CCR5 SLC4A5 REN TOMM40 PICALM IL1RN OMD KNG1 HLA-C LYZ GC GDNF TIMP1 CXCR3 APOA1 IL1A SLC2A1 MMP2 FABP3 APOD FOS CCL3
MME PIK3C2A PHGDH ALPP GOT2 ALPG ALPL DPEP1 SLC4A10 DDC ABCB1 CHGB PENK CLEC3B QDPR GSN FGF2 AHSG GOT1 CCL4 ALDH5A1 VCAM1 CHIT1 MAOB GRN
TMTC1 UBC LAP3 LDLR PIK3CG MAOA RPS27A CYP46A1 IGFBP2 IDO1 SLC22A8 APOA4 IFNA1 DNAH8 CSF2 IGFBP3 SMUG1 CSTB NTS CNDP1 CTSB UBB SCG5 D2HGDH CHI3L1
LPA FGF7 NCAM1 CHGA EXTL3 VIP SLC15A2 PTGS2 TPH1 CXCL9 TNFSF13B MRGPRD ADSL DNAAF19 TAP1 CCL5 COMT SPR VCP KMO OPRM1 FOLR1 APLP1 NEUROD1 TPP1
C3 HPX F2 CHAT VSNL1 SPP1 ITGA2 EIF4G2 CASP3 NOCT TARDBP YWHAB CNTNAP2 FGF1 GLUL SPARCL1 OXT GAL GCDH GYPC FGF10 ALDH7A1 CBL TSEN34 SLC1A2
CD27 DHFR AMPH LRG1 PNPO AFM CNTF CAT TGFB2 LBR POLG IL4 CCL11 PLG HCRTR2 CXCL11 AAMDC DRC10 PLTP GRIN2B TGM5 CD5 PC GAMT CALHM1
TFRC LTF ARSA VEGFA DNTT LTA NOTCH1 HMGB1 YWHAG CA2 SYP EIF2B4 GRP PGF CKB ADM FN1 CNP HTRA3 IL6R MTHFR MMP3 SERPINC1 CD68 TSEN2
ASRGL1 KL LEPR GLB1 KYNU IL1R2 TNFRSF1B IGKV1-5 IGFBP1 UTS2 PCSK1N CA5BP1 IGFBP6 RBFOX3 IGF2 CCL17 WT1 AGRP YWHAE RBM45 TLN2 GRIN2A GUSB PTS GHRH
DNM2 APOA2 ADAM17 SUMF2 MAP2 DRD2 CCDC18 FUS CR1 HTR1A PAH SCG2 IDH3G APOH GAP43 SH3BP5 HLA-B DMRTA1 CGA TIMP2 HLA-DRB5 EGFR ADAM10 ABCG2 GALC
CNTN1 PIDD1 OPRL1 CLN6 PTCH1 SELE ARHGAP26 IDH3A AADAT OCLN GHRL SURF1 EIF2B1 PLAU PTGES EPDR1 NTF3 MMD IDH3B PTK7 ULK4 TRPC7 CCL22 TACR1 ATP7A
APCS LRRK2 HEXA MRI1 NEFM PKD2L1 MET MLX GPX1 FOXF1 CDR2 ENO1 GPX5 CCR2 CTSD IVL GPX4 LARS1 F3 PTPRC GPI SLC46A1 NF1 LDHA OR13H1
C5AR1 SLC6A4 SLCO4A1 HSPA4 GLDC SCX GCSH KAT8 TREX1 HSPD1 FGFR2 CCL4L2 SPAG16 PNMA1 GBA1 GABBR1 MPO RTN4 CCL4L1 ADORA1 SLCO1C1 PRR14 SLC6A8 ERVW-1 EIF2B5
TPH2 ACP3 FXYD5 PTH IL18 PDE9A SGSH LDHC PROS1 IL17A DYNLT1 SELL CRYAB MIF CXCL12 PARK7 TSPO ABRA IFNA2 IDE CST7 MAP4 HLA-G SERPINB1 SHBG
MECP2 AZGP1 OPN3 ITGAM SPIN4 OR10K1 CARD17P SAMHD1 AMBP ECRG4 NES C4A CCR7 CDR1 CLSTN1 NPFF KLK3 ABCC1 NRCAM E2F5 PAM CARS2 METTL14 MMP7 ANG
YWHAH CACNA1A ADORA2A NOS2 CD7 CCR1 DLL1 TSEN54 IDUA DDAH2 TYR CCL19 EPO IGHV4-39 ACSF2 PLP1 SERPINA7 HLA-DRB4 CRHR1 DPCD ADAMTS2 SERPINE1 PCOLCE TLR2 CD38
GCG CGB7 BOLA3 CGB5 SCG3 OPN5 STX11 LIF CD69 PER1 KLK1 MMP1 C9 APOB LYRM4 AIF1 ITM2B CCR3 IGHM CA1 KRT75 PYY SLC45A1 TIMP4 AGER
TUB CGB3 NPC1 CGB8 SAP30L TKT RNASEH2A HSPG2 MS4A4A PRAMEF12 CYFIP2 HLA-A CNR1 SHH GSTA4 DCXR NPPC NELFCD IMPA1 CLEC11A CYP11B2 FASLG TNFRSF1A CTSS PRB3
LIAS GSTA3 EDA RNASE2 GSTA2 FUT2 CD248 SMPD1 HGF CD80 LCN1 CFB PRF1 GSTA1 GGT1 PREP FAAH STAT3 MEFV B3GAT1 HEXB AAMP ACKR1 AP1S2 SLCO1A2
CES4A SDF4 ERCC6L RCHY1 CNTN2 SH2D3C ENPEP CD6 EPOR CYREN CLDN22 TJP1 PTGDR GLS2 CCDC3 LTV1 TREML2 NR3C2 OXTR NDUFB9 PCM1 SAA1 MLC1 SEPTIN2 BTD
ECE1 HVCN1 EDNRA ITGA4 NOS3 CCL18 FETUB EDN3 AMY2A KIF1B SLC6A19 SCO2 TPI1 NDUFB11 PHYH NPTXR NF2 JUN DNER RPS19 PGRMC1 NOL3 AQP3 PLA2G10 VPS4A
RAF1 PRLH CBS RNASEH2B RSPO4 LCN2 F5 KLK8 TTLL6 UNC13D SEBOX IL5 BIN3 TPRG1L ITPA CD34 RER1 ITGAL DDX46 CXCL1 ENPP2 HTRA1 CLDN5 TP53 EPRS1
F9 UCHL1 STK36 CX3CR1 TALDO1 C1QTNF12 SAG KYAT1 SVOP CA4 COLQ HTR3A ERBB2 MYO9A OAT EIF2B3 HMOX1 PSENEN SLC1A3 PSAP PLA2G2A CD40LG SIK1 NUCB2 SERPINH1
MMP8 CLTB GET1 TNC MARCHF7 CYP2D7 EZR CD59 FAR2 RETN CELSR2 PPY IL15 IGHA1 CYP2D6 ARL5B CHRNA4 DNPEP HTR2C CX3CL1 PDCD7 DAG1 CDH1 BLOC1S6 GRM1
TLR4 KPNA4 TPO CFH NIN NKX2-1 PORCN SPRY1 SEZ6 PTGS1 TIMP3 OR5K2 SCAND2P HBZ UCN CKM AMHR2 HOXA5 ZC3H13 FGF9 SAP30 AR OTOR PAX2 CLDN12
SMARCD3 CHD7 CYP26C1 SEMA6D BMP4 TBX22 CASS4 KREMEN1 HS6ST1 ROS1 IRX4 NDN MSX1 NR2F2 ERBB4 FOXL1 NKX3-1 SOSTDC1 MITF WNT10B SFRP2 ERBB3 SHOX2 HLX OFD1
OSR2 DKK1 IRX1 ZP2 TEF CLDN18 MIRLET7C ONECUT1 TBX4 HOXD11 CAVIN1 COL4A2 ALDH1A3 IRX3 CLDN6 HMX2 IHH MESP1 SULF1 HOXA11 TGFBR2 TBX18 AMH SFTPC FBLN2
MSX2 BMP5 KIF3A EML4 PRDM2 CDH6 MEOX2 SALL1 CDH4 KRT9 SPRY2 SDHAF2 CTBS WNT2B FGF4 TBX2 HOXB7 JUNB FOXJ1 RECK RAMP3 ALDH1A2 E2F3 TBX1 WNT7B
SERPINB8 DKK3 ACVR2A MNX1 WNT11 EREG TGFB3 RAMP2 RAMP1 CRABP2 FGF3 KRT16 PBX1 TST ALCAM BSN NPHS1 WNT2 E2F4 KITLG CLDN11 PTHLH PDSS1 TBX5 CYP26A1
PTGIR IGHMBP2 DAO ABAT NME7 ADCYAP1 HBB S100G COL7A1 FOLR2 TOB1 ZNF804A NAGLU CLSTN3 IAPP HLCS CLSTN2 H2BC26 H2BC18
